Organism: Homo sapiens
Source: KEA3, PhosphoSitePlus 2021 library
Content: substrates from PhosphoSitePlus

Substrates (1):
- AKT1 (AKT serine/threonine kinase 1)

Kinase: PIKFYVE (phosphoinositide kinase, FYVE-type zinc finger containing)
